# no gut granules

Organism: Caenorhabditis elegans
Source: WormBase phenotype annotations

Animals lack the different inclusions within the intestinal cytoplasm, including birefringent crystalline objects and other dark-staining endosomes. In C. elegans these contents typically include glycogen granules (polysaccharide storage), rhabditin (carbohydrate storage), yolk granules (lipid and protein), and concentrated waste products (Wormatlas).

Genes whose perturbation gives this phenotype (17):
- tlf-1 (TATA box-binding protein-like 1): (RNAi) WBPaper00004351
- ZK742.4 (NADH:flavin oxidoreductase/NADH oxidase N-terminal domain-containing protein): (RNAi) WBPaper00006460
- mom-2 (Protein mom-2): (RNAi) WBPaper00003768
- xpo-1 (Exportin-1 C-terminal domain-containing protein;Importin N-terminal domain-containing protein): (RNAi) WBPaper00006460
- par-1 (Serine/threonine-protein kinase par-1): (allele) WB:WBVar00000381
- ost-1 (Kazal-like domain-containing protein;SPARC): (RNAi) WBPaper00003285
- emb-13: (allele) WB:WBVar00145355
- swsn-1 (SANT domain-containing protein;SWI/SNF complex subunit SMARCC2;SWIRM-assoc_1 domain-containing protein): (RNAi) WBPaper00040473
- ZK742.3 (NADH:flavin oxidoreductase/NADH oxidase N-terminal domain-containing protein): (RNAi) WBPaper00006460
- swsn-4 (SWI/SNF chromatin remodeling complex core catalytic subunit swsn-4): (RNAi) WBPaper00040473
- cel-1 (mRNA guanylyltransferase): (RNAi) WBPaper00005844
- pos-1 (RNA-binding protein pos-1): (allele) WBPaper00046960
- ZK742.6 (uncharacterized protein): (RNAi) WBPaper00006460
- kin-19 (Casein kinase I isoform alpha): (RNAi) WBPaper00003768
- pbrm-1 (Bromo domain-containing protein;HMG box domain-containing protein): (RNAi) WBPaper00040473
- apr-1 (Adenomatous polyposis coli protein;Adenomatous polyposis coli protein-related protein 1): (RNAi) WBPaper00003768
- emb-21: (allele) WB:WBVar00145369

Identifier: WBPhenotype:0000483
Parent terms: is a gut granule development variant
